Organism: Schizosaccharomyces pombe
Source: PomBase single-locus phenotype annotations

Genes whose perturbation gives this phenotype (1):
- tts1 (tetra-spanning protein 1): tts1delta (deletion, microscopy) PMID:25103238

Phenotype: normal nuclear pore localization during mitotic interphase
A localization phenotype observed in the vegetative growth phase of the life cycle in which nuclear pore localization is normal (i.e. indistinguishable from wild type), resulting in a normal spatial arrangement of nuclear pores within the nuclear envelope, during interphase of the mitotic cell cycle.
Identifier: FYPO:0003782
Synonyms: normal NPC localization during mitotic interphase; normal nuclear pore complex localization during mitotic interphase; normal nuclear pore distribution during mitotic interphase; normal nuclear pore localisation during mitotic interphase; normal nuclear pore localization during interphase during vegetative growth; normal nuclear pore localization during interphase of mitotic cell cycle
Parent terms: is a normal nuclear pore localization
